positive regulation of coagulation (GO:0050820)
Mus musculus, miEAA, GO Annotations indirect mature

microRNAs (16):
mmu-miR-125b-2-3p, mmu-miR-1894-3p, mmu-miR-1943-5p, mmu-miR-1970, mmu-miR-224-5p, mmu-miR-30a-5p, mmu-miR-30b-5p, mmu-miR-30c-5p, mmu-miR-30d-5p, mmu-miR-30e-5p, mmu-miR-320-3p, mmu-miR-3470b, mmu-miR-384-5p, mmu-miR-599, mmu-miR-875-3p, mmu-miR-9-5p
